Organism: Homo sapiens
Source: miEAA, miRTarBase mature

microRNAs (2):
- hsa-miR-1-3p
- hsa-miR-16-5p

microRNA set: TTC17
